GO term: intestinal folate absorption
Species: Sus scrofa
Database: Gene Ontology annotations
Description: Uptake of folic into the blood by absorption from the small intestine.
Identifier: GO:0098829
Parent terms: is a intestinal absorption
Aspect: biological process
Evidence codes: IEA electronic annotation

Genes annotated directly (1):
- FOLH1B (folate hydrolase 1B): involved in, IEA
